hsa-miR-18b
Homo sapiens, Harmonizome dataset TargetScan Predicted Nonconserved microRNA Targets

microRNA 18b. microRNAs (miRNAs) are short (20-24 nt) non-coding RNAs that are involved in post-transcriptional regulation of gene expression in multicellular organisms by affecting both the stability and translation of mRNAs. miRNAs are transcribed by RNA polymerase II as part of capped and polyadenylated primary transcripts (pri-miRNAs) that can be either protein-coding or non-coding. The primary transcript is cleaved by the Drosha ribonuclease III enzyme to produce an approximately 70-nt stem-loop precursor miRNA (pre-miRNA), which is further cleaved by the cytoplasmic Dicer ribonuclease to generate the mature miRNA and antisense miRNA star (miRNA*) products. The mature miRNA is incorporated into a RNA-induced silencing complex (RISC), which recognizes target mRNAs through imperfect base pairing with the miRNA and most commonly results in translational inhibition or destabilization of the target mRNA. The RefSeq represents the predicted microRNA stem-loop. [provided by RefSeq, Sep 2009] (NCBI Entrez Gene Database, 574033)

Link: http://www.targetscan.org/cgi-bin/targetscan/vert_70/targetscan.cgi?mirg=hsa-miR-18b
Set type: microRNA
Association: target gene-microRNA associations predicted using nonconserved miRNA seed sequences
Measurement: association by computational motif search

Genes (213):
CHRM2 CA13 NAAA CCR2 BCKDK QKI PNLIPRP3 TBC1D9B TMEM150C NR1I2 SMKR1 RAD51AP1 ADGRF3 KLHL42 GLRB RAB9A KRTAP1-1 VPS13A TOR1B DCLRE1C CAD RNASE9 MYO1H ABCC3 MAPDA
AGFG1 ESCO2 MMP15 FBP1 SLC39A3 KCNS2 EYA4 EFS AQP3 GNL1 PCYT1A SFTPB CCDC69 HADHA SULT1C2 RAB5A RFC4 TIAL1 BEX1 ARC MASP1 CBX2 PLLP ZNF662 USP35
ADPRH FCMR HCFC2 CPXM1 SLC22A8 GCM2 RASSF3 PASK RAD51B DNAI1 MEP1A ADAMTS18 ZBTB3 PRKACB KMT5B TRMT61A EPB41L5 ZNF317 CYP4F11 ACSL3 TRAF5 SLC30A7 RNASEL SEC23IP CEP68
NCR3LG1 PDGFRB RBBP8 GPR158 TRPC4 KLF6 ATXN7 IPMK ZNF501 ARB2A AP3S1 BEND6 CA12 PCID2 TRIQK SHC3 RNF145 TKFC HMGN2 IFNA1 PAX6 BIVM CEP57 LACTB2 SLC35B4
MCRIP2 GMPR PATJ WASF3 CYP39A1 TMEM132E-DT STAT6 DSC1 PLA2G1B GTF2H5 AS3MT IL10RB KCNH8 ZNF365 SPRN RFLNA SREBF1 ACAD11 MIGA1 SEC16A VAT1L HNMT ZNF664-RFLNA PCMTD2 NKIRAS1
MMP8 TMEM106A CD302 NPL TXK VPS13D PPP6C DSG4 SIRPB1 HEXIM1 LY75-CD302 NEDD9 SMCO1 SRP19 TRADD LETM1 PIK3C2A SMIM13 CASP7 CEP72 SLC41A1 CASP4 PLRG1 LINC02693 RABEP1
OR9Q2 POLR3F EDA PUS7L TMCC3 GIT2 RPS6KA5 KAAG1 ASPH ELK4 SLC39A8 TRAF6 PDGFC OGA PRR23A HHIPL2 CAMK2N1 SYNGR3 ZNF619 UBASH3B NTAN1 ZNF536 LCK FKTN SAR1A
TMEM230 IDH3G ST8SIA4 PAPSS2 TTC8 GUCY1A1 PCSK1 DYNLT5 IFNAR2 PCTP ANXA7 ANXA5 DCPH1 TOMM70 MGME1 CYP19A1 ARL15 SHISA3 PRDX3 ZFP30 SP100 ATL2 CTSF SLC25A28 KRTAP24-1
CBLN2 FBP2 RIMS2 PDE1A DTNB LOC100506388 MROH9 LSMEM1 ZNF154 RIT1 SH3RF3 FBXO21 PRDM6
